Set: FERM/acyl-CoA-binding protein, 3-helical bundle
Species: Homo sapiens
Database: Harmonizome dataset InterPro Predicted Protein Domain Annotations
Link: https://www.ebi.ac.uk/interpro/entry/IPR014352
Set type: protein domain
Association: protein-protein domain associations by sequence similarity to domain signatures
Measurement: association by computational motif search

Genes (48):
- EPB41L3 (erythrocyte membrane protein band 4.1 like 3)
- FERMT3 (FERM domain containing kindlin 3)
- MYO7A (myosin VIIA)
- FERMT1 (FERM domain containing kindlin 1)
- ACBD3 (acyl-CoA binding domain containing 3)
- FRMD7 (FERM domain containing 7)
- PTPN4 (protein tyrosine phosphatase non-receptor type 4)
- PTK2B (protein tyrosine kinase 2 beta)
- FRMD4B (FERM domain containing 4B)
- KRIT1 (KRIT1 ankyrin repeat containing)
- FARP1 (FERM, ARH/RhoGEF and pleckstrin domain protein 1)
- PTPN3 (protein tyrosine phosphatase non-receptor type 3)
- EPB41L4A (erythrocyte membrane protein band 4.1 like 4A)
- FRMD4A (FERM domain containing 4A)
- FRMD3 (FERM domain containing 3)
- FRMPD2 (FERM and PDZ domain containing 2)
- MYO7B (myosin VIIB)
- ACBD4 (acyl-CoA binding domain containing 4)
- PTPN13 (protein tyrosine phosphatase non-receptor type 13)
- ACBD5 (acyl-CoA binding domain containing 5)
- RDX (radixin)
- PLEKHH2 (pleckstrin homology, MyTH4 and FERM domain containing H2)
- TLN2 (talin 2)
- MSN (moesin)
- FRMD1 (FERM domain containing 1)
- FRMPD4 (FERM and PDZ domain containing 4)
- EPB41L1 (erythrocyte membrane protein band 4.1 like 1)
- FARP2 (FERM, ARH/RhoGEF and pleckstrin domain protein 2)
- PTPN14 (protein tyrosine phosphatase non-receptor type 14)
- ECI2 (enoyl-CoA delta isomerase 2)
- ACBD7 (acyl-CoA binding domain containing 7)
- NF2 (NF2, moesin-ezrin-radixin like (MERLIN) tumor suppressor)
- PLEKHH1 (pleckstrin homology, MyTH4 and FERM domain containing H1)
- FERMT2 (FERM domain containing kindlin 2)
- DBI (diazepam binding inhibitor, acyl-CoA binding protein)
- MYO10 (myosin X)
- FRMD6 (FERM domain containing 6)
- EZR (ezrin)
- FRMD5 (FERM domain containing 5)
- EPB41L5 (erythrocyte membrane protein band 4.1 like 5)
- EPB41L4B (erythrocyte membrane protein band 4.1 like 4B)
- PTPN21 (protein tyrosine phosphatase non-receptor type 21)
- EPB41L2 (erythrocyte membrane protein band 4.1 like 2)
- ACBD6 (acyl-CoA binding domain containing 6)
- EPB41 (erythrocyte membrane protein band 4.1)
- TLN1 (talin 1)
- FRMD8 (FERM domain containing 8)
- MYLIP (myosin regulatory light chain interacting protein)
